Organism: Rattus norvegicus
Source: Rat Genome Database disease ontology annotations
Evidence codes: ISO sequence orthology

Genes annotated directly (2):
- Ldb3 (LIM domain binding 3): ISO from ClinVar PMID:19377068
- Dsg2 (desmoglein 2): ISO from CTD; ISO from OMIM; ISO from ClinVar PMID:16199547

Disease: dilated cardiomyopathy 1BB
A dilated cardiomyopathy that has material basis in mutation the DSG2 gene on chromosome 18q12.1.
Identifier: DOID:0110458
Synonyms: CMD1BB; familial isolated dilated cardiomyopathy
Parent terms: is a monogenic disease; is a dilated cardiomyopathy
